ankyrin-B-related cardiac arrhythmia
Rattus norvegicus, Rat Genome Database disease ontology annotations

A heart disease characterized by a broad spectrum of cardiac arrhythmias including; bradycardia, sinus arrhythmia, delayed conduction/conduction block, idiopathic ventricular fibrillation, and catecholaminergic polymorphic ventricular tachycardia that has material basis in heterozygous mutation in the ANK2 gene on chromosome 4q25-q26.

Identifier: DOID:0111700
Synonyms: ANK2-RELATED DISORDER; ankyrin-B syndrome
Parent terms: is a autosomal dominant disease; is a Cardiac Arrhythmias
Evidence codes: ISO sequence orthology; ISS sequence or structural similarity

Genes annotated directly (1):
- Ank2 (ankyrin 2): ISO from CTD; ISO from OMIM; ISO from ClinVar PMID:15075330; 1 more
